microRNA set: Aneuploidy
Species: Homo sapiens
Database: miEAA, miRWalk Diseases mature

microRNAs (2):
- hsa-miR-15a-5p
- hsa-miR-16-5p
